Organism: Dictyostelium discoideum
Source: Gene Ontology annotations
Aspect: biological process
Evidence codes: IEA electronic annotation

Genes annotated directly (1):
- DG1098 (armadillo-like helical domain-containing protein): involved in, IEA

Further genes annotated to more specific terms (1):
helF

GO term: regulation of post-transcriptional gene silencing
Any process that modulates the frequency, rate or extent of the inactivation of gene expression by a posttranscriptional mechanism.
Identifier: GO:0060147
Synonyms: regulation of posttranscriptional gene silencing
Parent terms: is a regulation of gene expression
Regulates: regulates post-transcriptional gene silencing
Child terms with annotated genes: negative regulation of post-transcriptional gene silencing (1); regulation of post-transcriptional gene silencing by regulatory ncRNA (1)
